GO term: tyramine loading into synaptic vesicle
Species: Caenorhabditis elegans
Database: Gene Ontology annotations
Description: The active transport of tyramine neurotransmitters into a synaptic vesicle.
Identifier: GO:0160311
Parent terms: is a aminergic neurotransmitter loading into synaptic vesicle; is a organic hydroxy compound transport
Aspect: biological process
Evidence codes: IDA direct assay

Genes annotated directly (1):
- cat-1 (Major facilitator superfamily (MFS) profile domain-containing protein): involved in, IDA PMID:9870940
